Relations of Homo sapiens OAT in MSigDB transcription factor motif sets, through Pathway Commons

OAT has its expression controlled by ESRRA; FOXA1; SP1.